Organism: Homo sapiens
Source: miEAA, miRBase Seed family mature

microRNAs (1):
hsa-miR-4529-5p

microRNA set: GGCCAUC
